GO term: digestive tract morphogenesis
Species: Canis lupus familiaris
Database: Gene Ontology annotations
Description: The process in which the anatomical structures of the digestive tract are generated and organized. The digestive tract is the anatomical structure through which food passes and is processed.
Identifier: GO:0048546
Synonyms: alimentary canal morphogenesis; digestive tube morphogenesis; gastrointestinal tract morphogenesis
Parent terms: is a tube morphogenesis; part of digestive tract development
Child terms with annotated genes: hindgut morphogenesis (1); cloaca development (1); embryonic digestive tract morphogenesis (6); ectodermal digestive tract morphogenesis (1); endodermal digestive tract morphogenesis (2)
Aspect: biological process
Evidence codes: IEA electronic annotation

Genes annotated directly: involved in, IEA (6):
AGR2, EPHB3, NPR2, PERCC1, SFRP5, STRA6

Further genes annotated to more specific terms (9):
FOXF1, WNT11, NIPBL, SIX2, SOX11, SOX17, DACT1, PDGFRA, ID2
